# activin receptor antagonist activity (GO:0038102)

Organism: Homo sapiens
Source: miEAA, GO Annotations indirect mature

microRNAs (12):
- hsa-miR-450b-5p
- hsa-miR-507
- hsa-miR-16-5p
- hsa-miR-577
- hsa-miR-3680-3p
- hsa-miR-10b-5p
- hsa-miR-10a-5p
- hsa-miR-92a-3p
- hsa-miR-557
- hsa-miR-148b-3p
- hsa-miR-425-5p
- hsa-miR-129-5p
